Organism: Caenorhabditis elegans
Source: Gene Ontology annotations
Aspect: biological process
Evidence codes: IEA electronic annotation

Genes annotated directly (1):
- F07A11.5 (Ribokinase): involved in, IEA

GO term: D-ribose catabolic process
The chemical reactions and pathways resulting in the breakdown of D-ribose (ribo-pentose).
Identifier: GO:0019303
Synonyms: D-ribose breakdown; D-ribose catabolism; D-ribose degradation
Parent terms: is a D-ribose metabolic process; is a pentose catabolic process
